mitotic actomyosin contractile ring, intermediate layer
Nakaseomyces glabratus CBS 138, Gene Ontology annotations

The region of the mitotic actomyosin ring in between the proximal layer and the actin filament layer. This region contains the accessory protein network, some actin filaments and connections between the proximal layer and the actin filament layer.

Identifier: GO:0120105
Synonyms: actomyosin contractile ring, intermediate layer
Parent terms: is a cellular anatomical structure; part of mitotic actomyosin contractile ring
Aspect: cellular component
Evidence codes: IEA electronic annotation

Genes annotated directly: located in, IEA (7):
- ACT1 (actin)
- CAGL0G03047g
- CAGL0H10516g
- CAGL0I09064g
- CAGL0J00693g
- CAGL0M10153g
- CNA1
